Set: Internal Carotid Artery Stenosis
Species: Homo sapiens
Database: Harmonizome dataset DisGeNET Gene-Disease Associations
Link: https://www.disgenet.org/browser/0/1/0/C0340569
Set type: disease
Association: gene-disease associations curated from genetic association studies
Measurement: genetic association by data aggregation from genome-wide association and other genetic association studies

Genes (15):
- SPP1 (secreted phosphoprotein 1)
- CHI3L1 (chitinase 3 like 1)
- CCL5 (C-C motif chemokine ligand 5)
- IL10 (interleukin 10)
- CXCL9 (C-X-C motif chemokine ligand 9)
- IL6 (interleukin 6)
- CDKN2A (cyclin dependent kinase inhibitor 2A)
- TNFRSF11B (TNF receptor superfamily member 11b)
- APOE (apolipoprotein E)
- CLEC11A (C-type lectin domain containing 11A)
- NOS3 (nitric oxide synthase 3)
- ACE (angiotensin I converting enzyme)
- CDS1 (CDP-diacylglycerol synthase 1)
- MMP7 (matrix metallopeptidase 7)
- IL18 (interleukin 18)
